GO term: immune complex formation
Species: Rattus norvegicus
Database: Gene Ontology annotations
Description: The process that gives rise to an immune complex. Immune complexes are clusters of antibodies bound to antigen, to which complement may also be fixed, and which may precipitate or remain in solution. Examples are the clumping of cells such as bacteria or red blood cells in the presence of an antibody, precipitation of a toxin after an antibody binds to it, and clumping of viral particles as a result of antibody binding to the virus.
Identifier: GO:0097281
Synonyms: antibody-mediated agglutination
Parent terms: is a immunoglobulin mediated immune response
Aspect: biological process
Evidence codes: ISO sequence orthology

Genes annotated directly (1):
- Trex1 (three prime repair exonuclease 1): acts upstream of or within, ISO
